Organism: Homo sapiens
Source: Harmonizome dataset HMDB Metabolites of Enzymes
Set type: metabolite
Association: protein-metabolite associations by manual literature curation
Measurement: association by literature curation

Genes (34):
- APOA1 (apolipoprotein A1)
- APOA4 (apolipoprotein A4)
- APOA5 (apolipoprotein A5)
- APOB (apolipoprotein B)
- APOC3 (apolipoprotein C3)
- APOE (apolipoprotein E)
- CD36 (CD36 molecule (CD36 blood group))
- CEL (carboxyl ester lipase)
- CES1 (carboxylesterase 1)
- CETP (cholesteryl ester transfer protein)
- CPT1A (carnitine palmitoyltransferase 1A)
- CPT1B (carnitine palmitoyltransferase 1B)
- CPT2 (carnitine palmitoyltransferase 2)
- DGAT1 (diacylglycerol O-acyltransferase 1)
- DGAT2 (diacylglycerol O-acyltransferase 2)
- LIPA (lipase A, lysosomal acid type)
- LIPC (lipase C, hepatic type)
- LIPE (lipase E, hormone sensitive type)
- LIPF (lipase F, gastric type)
- LIPG (lipase G, endothelial type)
- LPL (lipoprotein lipase)
- MGLL (monoglyceride lipase)
- MOGAT1 (monoacylglycerol O-acyltransferase 1)
- MOGAT2 (monoacylglycerol O-acyltransferase 2)
- MOGAT3 (monoacylglycerol O-acyltransferase 3)
- MTTP (microsomal triglyceride transfer protein)
- P4HB (prolyl 4-hydroxylase subunit beta)
- PLB1 (phospholipase B1)
- PNLIP (pancreatic lipase)
- PNLIPRP1 (pancreatic lipase related protein 1)
- PNLIPRP2 (pancreatic lipase related protein 2 (gene/pseudogene))
- PNPLA3 (patatin like domain 3, 1-acylglycerol-3-phosphate O-acyltransferase)
- PNPLA4 (patatin like domain 4, phospholipase and triacylglycerol lipase)
- SLC27A1 (solute carrier family 27 member 1)

Gene list: TG(20:1(11Z)/18:4(6Z,9Z,12Z,15Z)/20:4(5Z,8Z,11Z,14Z))
Link: http://www.hmdb.ca/metabolites/HMDB50764
